Organism: Homo sapiens
Source: Harmonizome dataset Reactome Pathways 2024
Set type: pathway
Association: protein-pathway associations from curated pathways
Measurement: association by literature curation

Genes (536):
ABL1, ABL2, ABLIM1, ABLIM2, ABLIM3, ACTB, ACTG1, ACTR2, ACTR3, ADAM10, ADRM1, AGAP2, AGRN, AKAP5, ALCAM, ANK1, ANK2, ANK3, AP2A1, AP2A2, AP2B1, AP2M1, AP2S1, APH1A, APH1B,
ARHGAP35, ARHGAP39, ARHGEF11, ARHGEF12, ARHGEF28, ARHGEF7, ARPC1A, ARPC1B, ARPC2, ARPC3, ARPC4, ARPC5, ARTN, CACNA1C, CACNA1D, CACNA1G, CACNA1H, CACNA1I, CACNA1S, CACNB1, CACNB2, CACNB3, CACNB4, CAP1, CAP2,
CASC3, CD24, CD72, CDC42, CDK5, CDK5R1, CFL1, CHL1, CLASP1, CLASP2, CLTA, CLTB, CLTC, CLTCL1, CNTN1, CNTN2, CNTN6, CNTNAP1, COL2A1, COL3A1, COL4A1, COL4A2, COL4A3, COL4A4, COL4A5,
COL5A1, COL5A2, COL5A3, COL6A1, COL6A2, COL6A3, COL6A5, COL6A6, COL9A1, COL9A2, COL9A3, CREB1, CRMP1, CSNK2A1, CSNK2A2, CSNK2B, CUL2, CXCL12, CXCR4, DAB1, DAG1, DCC, DCX, DLG1, DLG3,
DLG4, DNM1, DNM2, DNM3, DOCK1, DOK1, DOK2, DOK4, DOK5, DOK6, DPYSL2, DPYSL3, DPYSL4, DPYSL5, DSCAM, DSCAML1, EFNA1, EFNA2, EFNA3, EFNA4, EFNA5, EFNB1, EFNB2, EFNB3, EGFR,
EIF4A3, EIF4G1, ELOB, ELOC, ENAH, EPHA1, EPHA10, EPHA2, EPHA3, EPHA4, EPHA5, EPHA6, EPHA7, EPHA8, EPHB1, EPHB2, EPHB3, EPHB4, EPHB6, ERBB2, ETF1, EVL, EZR, FARP2, FAU,
FES, FGFR1, FLRT3, FRS2, FYN, GAB1, GAB2, GAP43, GDNF, GFRA1, GFRA2, GFRA3, GFRA4, GIT1, GPC1, GRB10, GRB2, GRB7, GRIN1, GRIN2B, GSK3B, GSPT1, GSPT2, HJV, HOXA2,
HRAS, HSP90AA1, HSP90AB1, HSPA8, IRS2, ISL1, ITGA1, ITGA10, ITGA2, ITGA2B, ITGA5, ITGA9, ITGAV, ITGB1, ITGB3, ITSN1, KALRN, KCNQ2, KCNQ3, KIF4A, KIF4B, KRAS, L1CAM, LAMA1, LAMB1,
LAMC1, LDB1, LHX2, LHX3, LHX4, LHX9, LIMK1, LIMK2, LYN, LYPLA2, MAGOH, MAGOHB, MAP2K1, MAP2K2, MAPK1, MAPK3, MAPK7, MET, MMP2, MMP9, MSI1, MSN, MYH10, MYH11, MYH14,
MYH9, MYL12A, MYL12B, MYL6, MYL9, MYO10, MYO9B, NCAM1, NCAN, NCBP1, NCBP2, NCK1, NCK2, NCSTN, NELL2, NEO1, NFASC, NGEF, NRAS, NRCAM, NRP1, NRP2, NRTN, NTN1, NTN4,
NUMB, PABPC1, PAK1, PAK2, PAK3, PAK4, PAK5, PAK6, PDLIM7, PFN1, PFN2, PIK3CA, PIK3CB, PIK3CD, PIK3R1, PIK3R2, PIK3R3, PIP5K1C, PITPNA, PLCG1, PLXNA1, PLXNA2, PLXNA3, PLXNA4, PLXNB1,
PLXNB3, PLXNC1, PLXND1, PPP3CB, PRKACA, PRKACB, PRKACG, PRKAR2A, PRKCA, PRKCQ, PRNP, PSEN1, PSEN2, PSENEN, PSMA1, PSMA2, PSMA3, PSMA4, PSMA5, PSMA6, PSMA7, PSMB1, PSMB2, PSMB3, PSMB4,
PSMB5, PSMB6, PSMB7, PSMC1, PSMC2, PSMC3, PSMC4, PSMC5, PSMC6, PSMD1, PSMD11, PSMD12, PSMD13, PSMD14, PSMD2, PSMD3, PSMD6, PSMD7, PSMD8, PSPN, PTK2, PTPN11, PTPRA, PTPRC, RAC1,
RANBP9, RAP1GAP, RASA1, RBM8A, RBX1, RDX, RELN, RET, RGMA, RGMB, RHOA, RHOB, RHOC, RND1, RNPS1, ROBO1, ROBO2, ROBO3, ROCK1, ROCK2, RPL10, RPL10A, RPL10L, RPL11, RPL12,
RPL13, RPL13A, RPL14, RPL15, RPL17, RPL18, RPL18A, RPL19, RPL21, RPL22, RPL22L1, RPL23, RPL23A, RPL24, RPL26, RPL26L1, RPL27, RPL27A, RPL28, RPL29, RPL3, RPL30, RPL31, RPL32, RPL34,
RPL35, RPL35A, RPL36, RPL36A, RPL36AL, RPL37, RPL37A, RPL38, RPL39, RPL39L, RPL3L, RPL4, RPL41, RPL5, RPL6, RPL7, RPL7A, RPL8, RPL9, RPLP0, RPLP1, RPLP2, RPS10, RPS11, RPS12,
RPS13, RPS14, RPS15, RPS15A, RPS16, RPS17, RPS18, RPS19, RPS2, RPS20, RPS21, RPS23, RPS24, RPS25, RPS26, RPS27, RPS27A, RPS27L, RPS28, RPS29, RPS3, RPS3A, RPS4X, RPS4Y1, RPS4Y2,
RPS5, RPS6, RPS6KA1, RPS6KA2, RPS6KA3, RPS6KA4, RPS6KA5, RPS6KA6, RPS7, RPS8, RPS9, RPSA, RRAS, SCN10A, SCN11A, SCN1A, SCN1B, SCN2A, SCN2B, SCN3A, SCN3B, SCN4A, SCN4B, SCN5A, SCN7A,
SCN8A, SCN9A, SDC2, SDCBP, SEM1, SEMA3A, SEMA3E, SEMA4A, SEMA4D, SEMA5A, SEMA6A, SEMA6D, SEMA7A, SH3GL2, SH3KBP1, SHANK3, SHC1, SHC3, SHTN1, SIAH1, SIAH2, SLIT1, SLIT2, SLIT3, SOS1,
SOS2, SPTA1, SPTAN1, SPTB, SPTBN1, SPTBN2, SPTBN4, SPTBN5, SRC, SRGAP1, SRGAP2, SRGAP3, ST8SIA2, ST8SIA4, TIAM1, TLN1, TREM2, TRIO, TRPC1, TRPC3, TRPC4, TRPC5, TRPC6, TRPC7, TUBA1A,
TUBA1B, TUBA1C, TUBA3C, TUBA3E, TUBA4A, TUBA4B, TUBA8, TUBAL3, TUBB1, TUBB2A, TUBB2B, TUBB3, TUBB4A, TUBB4B, TUBB6, TUBB8, TUBB8B, TYROBP, UBA52, UBB, UBC, UNC5A, UNC5B, UNC5C, UNC5D,
UPF2, UPF3A, UPF3B, USP33, VASP, VAV2, VAV3, VLDLR, WASL, YES1, ZSWIM8

Set: Axon guidance
The chemotaxis process that directs the migration of an axon growth cone to a specific target site in response to a combination of attractive and repulsive cues. (Gene Ontology, GO_0007411)
Link: https://reactome.org/PathwayBrowser/#/R-HSA-422475
